Gene group: Dbl family Rho GEFs (ARHGEF)
Species: Homo sapiens
Database: HGNC gene groups
Description: Rho guanine nucleotide exchange factors (RhoGEFs or ARHGEFs) activate Rho family small GTPases by catalysing the exchange of GDP for GTP. References: PMID:28541439, PMID:30682817.
Identifier: HGNC group 722
Parent terms: subgroup of Rho guanine nucleotide exchange factors

Members (73):
MCF2L PLEKHG3 ARHGEF15 ITSN1 PREX2 ARHGEF16 ARHGEF7 ARHGEF6 FGD4 PLEKHG1 ARHGEF35 ARHGEF34P FARP2 VAV1 ARHGEF5 FGD5 TIAM1 SOS1 NET1 PLEKHG2 FARP1 OBSCN RASGRF2 PLEKHG7 TIAM2
NGEF ARHGEF11 TRIO ARHGEF33 FGD6 MCF2L2 FGD2 PREX1 ARHGEF37 ECT2L ALS2CL BCR ECT2 MCF2 ARHGEF26 ARHGEF19 ITSN2 ARHGEF2 ARHGEF18 VAV3 PLEKHG5 ARHGEF9 ARHGEF38 ALS2 RASGRF1
AKAP13 VAV2 PLEKHG6 ARHGEF12 ARHGEF28 PLEKHG4B PLEKHG4 ABR FGD1 SOS2 ARHGEF40 ARHGEF17 ARHGEF25 ARHGEF4 DNMBP ARHGEF39 ARHGEF10 FGD3 ARHGEF3 ARHGEF10L ARHGEF1 SPATA13 KALRN
